# lysyl-tRNA aminoacylation

Organism: Canis lupus familiaris
Source: Gene Ontology annotations
Aspect: biological process
Evidence codes: IBA biological aspect of ancestor; IEA electronic annotation

The process of coupling lysine to lysyl-tRNA, catalyzed by lysyl-tRNA synthetase. The lysyl-tRNA synthetase is a class-II synthetase. The activated amino acid is transferred to the 3'-OH group of a lysine-accetping tRNA.

Genes annotated directly (1):
- KARS1 (lysyl-tRNA synthetase 1): involved in, IEA; IBA

Identifier: GO:0006430
Parent terms: is a tRNA aminoacylation for protein translation
